endothelium-vascular
Homo sapiens, Harmonizome dataset Phosphosite Textmining Biological Term Annotations

Set type: biological term
Association: protein-biological term associations by occurrence of biological term in abstracts of publications describing phosphosite on protein
Measurement: association by text-mining

Genes (152):
ACACA ACACB ACE AKT1 AKT2 ANXA2 AQP1 ARHGDIA BMX BRAF CALD1 CAMK2A CAV1 CBL CDH2 CDH5 CDK1 CDKN1A CLDN5 CTNNB1 CTTN CXCR4 DAB2 DNM2 DOK2
ECE1 EFNB1 EGFR EIF4E EIF4EBP1 ENG EP300 EPHB2 ERBB2 ERBB3 ERBB4 ESR1 EZR F3 FGF2 FGFR1 FHOD1 FLNA FLT1 FLT4 FOXO1 FYN GCH1 GJA1 GMFG
GOLGA2 GSK3A GSK3B H3-3A HNRNPC HSPB1 ICAM1 INSR IRS1 ITGA4 ITGB1 ITGB3 JAK1 JAK2 JUN KDR KIT KRT18 KRT8 LIMK2 LTA4H MAF MAP2K1 MAP2K4 MAP3K5
MAPK1 MAPK14 MAPK3 MAPK8 MAPKAPK2 MAPRE3 MAPT MARCKS MCAM MSN MTOR MYL12B MYL9 MYLK NFKBIA NOS1 NOS3 NRP1 OCLN OSBP PAK1 PDGFRA PDGFRB PDZK1 PECAM1
PIK3R1 PIP5K1C PLCB3 PLCG1 PLCG2 PPP1R12A PPP1R14A PRDX6 PRKAA1 PRKAA2 PRKCA PRKCB PRKCQ PRKCZ PRKD1 PRL PTK2 PTK2B PTPRJ PXN RAF1 RAP1GAP2 RB1 RDX RELA
RGS18 RHOA RPS6 RPS6KA1 RPS6KA3 RPS6KA5 RPS6KB1 RUNX2 S1PR1 SELP SERPINF1 SMAD2 SMAD3 SRC STAT1 STAT3 STAT5A STK11 SYK TAL1 TEK TIE1 TPM1 TRPC3 TRPC4
VASP WASL
